integrin-mediated signaling pathway
Homo sapiens, Gene Ontology annotations

The series of molecular signals initiated by an extracellular ligand binding to an integrin on the surface of a target cell, and ending with the regulation of a downstream cellular process, e.g. transcription.

Identifier: GO:0007229
Synonyms: integrin-mediated signalling pathway
Parent terms: is a cell surface receptor signaling pathway
Aspect: biological process
Evidence codes: HDA high-throughput direct assay; IBA biological aspect of ancestor; IC inferred by curator; IDA direct assay; IEA electronic annotation; IMP mutant phenotype; ISS sequence or structural similarity; NAS non-traceable author statement; TAS traceable author statement

Genes annotated directly (77):
- SEMA7A (semaphorin 7A (JohnMiltonHagen blood group)): involved in, IDA PMID:12879062; IBA; IEA
- ITGA1 (integrin subunit alpha 1): involved in, NAS PMID:22451694; IBA
- PLPP3 (phospholipid phosphatase 3): acts upstream of, IDA PMID:12660161
- ITGA3 (integrin subunit alpha 3): involved in, NAS PMID:19693543; IBA
- ITGAE (integrin subunit alpha E): involved in, NAS PMID:38781659; IBA
- SRC (SRC proto-oncogene, non-receptor tyrosine kinase): involved in, IMP (occurs in mammary gland epithelial cell) PMID:24036928
- CD47 (CD47 molecule): involved in, TAS PMID:8294396
- COL16A1 (collagen type XVI alpha 1 chain): involved in, TAS PMID:16754661
- PLEK (pleckstrin): involved in, IDA PMID:10995449
- ZYX (zyxin): involved in, IMP (occurs in mammary gland epithelial cell) PMID:24036928; IBA; IEA
- MYH9 (myosin heavy chain 9): involved in, NAS PMID:10822899
- ITGA4 (integrin subunit alpha 4): involved in, NAS PMID:22232704; NAS PMID:30819933; IBA
- LAMA5 (laminin subunit alpha 5): involved in, IMP PMID:11821406
- ADAMTS13 (ADAM metallopeptidase with thrombospondin type 1 motif 13): involved in, NAS PMID:11557746
- ILK (integrin linked kinase): acts upstream of or within, IDA PMID:9366252 | involved in, IBA; IEA; ISS (occurs in osteoblast) PMID:20675382
- NRP1 (neuropilin 1): involved in, IMP (occurs in endothelial cell; part of positive regulation of endothelial cell migration; occurs in endothelial cell; causally upstream of substrate-dependent cell migration, cell extension; occurs in endothelial cell) PMID:24863063; IMP PMID:26051942; IEA
- CD40LG (CD40 ligand): involved in, IMP PMID:31331973
- ANGPTL3 (angiopoietin like 3): involved in, NAS PMID:11877390
- VTN (vitronectin): involved in, IMP PMID:10022831
- ITGB7 (integrin subunit beta 7): involved in, NAS PMID:22232704; IMP PMID:23986478; NAS PMID:38781659; IBA
- THY1 (Thy-1 cell surface antigen): involved in, IMP PMID:18346467; IBA; IEA
- HCK (HCK proto-oncogene, Src family tyrosine kinase): involved in, TAS PMID:18538446
- NME2 (NME/NM23 nucleoside diphosphate kinase 2): involved in, IDA PMID:11919189
- ITGB8 (integrin subunit beta 8): involved in, IDA PMID:11970960; IBA
- FERMT2 (FERM domain containing kindlin 2): involved in, IMP PMID:21325030; IEA
- LAT (linker for activation of T cells): involved in, IDA PMID:15100278
- PRKD1 (protein kinase D1): involved in, TAS PMID:21488147
- DST (dystonin): involved in, NAS PMID:11375975
- ZNF304 (zinc finger protein 304): involved in, IMP PMID:26081979
- CEACAM1 (CEA cell adhesion molecule 1): involved in, NAS PMID:15687237
- ITGB1 (integrin subunit beta 1): involved in, NAS PMID:19693543; NAS PMID:22451694; IMP PMID:24823363; NAS PMID:30819933; 4 more
- NEDD9 (neural precursor cell expressed, developmentally down-regulated 9): involved in, NAS PMID:11827972
- ITGAM (integrin subunit alpha M): involved in, NAS PMID:18083624; IBA
- DOCK1 (dedicator of cytokinesis 1): involved in, TAS PMID:9808620
- PTK2 (protein tyrosine kinase 2): involved in, IMP PMID:11331870; TAS PMID:15725728; IDA PMID:24036928; TAS PMID:9636140; 1 more
- ICAM3 (intercellular adhesion molecule 3): involved in, IDA PMID:1448173; IDA PMID:23775590; IDA PMID:8325327; IDA PMID:8459213; 1 more
- SYK (spleen associated tyrosine kinase): involved in, NAS PMID:12885943; ISS; IEA
- CDC42 (cell division cycle 42): involved in, IMP PMID:26051942
- ADAM10 (ADAM metallopeptidase domain 10): involved in, NAS PMID:8694785
- COL3A1 (collagen type III alpha 1 chain): involved in, IMP PMID:14970208
- ITGB2 (integrin subunit beta 2): involved in, NAS PMID:12885943; NAS PMID:18083624; NAS PMID:19693543; IMP PMID:28807980; 3 more
- PTN (pleiotrophin): involved in, IDA PMID:19141530
- ITGAL (integrin subunit alpha L): involved in, NAS PMID:19693543; IBA
- CCN1 (cellular communication network factor 1): involved in, IDA (occurs in osteoblast) PMID:20675382
- FN1 (fibronectin 1): involved in, IDA (occurs in fibroblast) PMID:19126672
- ITGA9 (integrin subunit alpha 9): involved in, NAS PMID:19693543; IBA
- CUL3 (cullin 3): involved in, ISS; IEA
- ITGA6 (integrin subunit alpha 6): involved in, NAS PMID:9679049; IBA
- PTPRA (protein tyrosine phosphatase receptor type A): involved in, ISS
- ITGB3 (integrin subunit beta 3): involved in, IMP PMID:10022831; NAS PMID:19693543; TAS PMID:21488147; HDA PMID:23382103; 3 more
- ITGA2B (integrin subunit alpha 2b): involved in, NAS PMID:19693543; HDA PMID:23382103; IBA
- ITGB5 (integrin subunit beta 5): involved in, NAS PMID:19693543; IMP (occurs in mammary gland epithelial cell) PMID:24036928; IBA; IEA
- RCC2 (regulator of chromosome condensation 2): involved in, IDA PMID:19738201
- APOA1 (apolipoprotein A1): involved in, IDA (occurs in smooth muscle cell; has input ITGAV; has input ITGB3) PMID:23726972
- ITGB6 (integrin subunit beta 6): involved in, NAS PMID:19693543; IBA
- CDH17 (cadherin 17): involved in, IMP (has input ITGA2; has input PTK2; has input MAPK3; has input MAPK1; part of positive regulation of integrin activation) PMID:25336636
- TEC (tec protein tyrosine kinase): involved in, IDA PMID:9652744
- ITGAX (integrin subunit alpha X): involved in, NAS PMID:19693543; IBA
- ADAM11 (ADAM metallopeptidase domain 11): involved in, TAS PMID:8252040
- ITGA5 (integrin subunit alpha 5): involved in, IMP PMID:10022831; NAS PMID:22451694; IDA PMID:31331973; IBA; 1 more
- ITGA2 (integrin subunit alpha 2): involved in, NAS PMID:19693543; IMP PMID:24823363; IBA
- ITGA10 (integrin subunit alpha 10): involved in, NAS PMID:19693543; IMP PMID:24823363; IBA; IEA
- MADCAM1 (mucosal vascular addressin cell adhesion molecule 1): involved in, IDA PMID:23986478; IEA; IBA
- ABL1 (ABL proto-oncogene 1, non-receptor tyrosine kinase): involved in, IMP PMID:24863063; IBA
- ITGB1BP1 (integrin subunit beta 1 binding protein 1): involved in, IDA PMID:11919189; IDA PMID:15703214
- ADAM9 (ADAM metallopeptidase domain 9): involved in, IC PMID:11162558
- MPIG6B (megakaryocyte and platelet inhibitory receptor G6b): involved in, ISS; IBA
- BCAR1 (BCAR1 scaffold protein, Cas family member): involved in, IDA PMID:8649368
- ADAM15 (ADAM metallopeptidase domain 15): involved in, IMP PMID:22505472; IBA
- ITGA11 (integrin subunit alpha 11): involved in, NAS PMID:19693543; IMP PMID:24823363; IBA; IEA
- ADAMTS1 (ADAM metallopeptidase with thrombospondin type 1 motif 1): involved in, TAS PMID:8995297
- FERMT3 (FERM domain containing kindlin 3): involved in, IMP (occurs in lymphocyte) PMID:19234460; IEA
- CCM2 (CCM2 scaffold protein): involved in, TAS PMID:16037064
- ISG15 (ISG15 ubiquitin like modifier): involved in, IDA PMID:29100055
- PTK2B (protein tyrosine kinase 2 beta): involved in, IMP PMID:15050747; IEA
- FGR (FGR proto-oncogene, Src family tyrosine kinase): involved in, IMP PMID:10739672; IMP PMID:7519620; ISS; IBA; 1 more
- ITGAV (integrin subunit alpha V): involved in, NAS PMID:11877390; IDA PMID:11970960; NAS PMID:19693543; IMP (part of cell migration) PMID:26934001; 2 more

Genes annotated directly: involved in, IEA; IBA (4):
- FYB1 (FYN binding protein 1)
- FYB2 (FYN binding protein 2)
- ITGB4 (integrin subunit beta 4)
- PRAM1 (PML-RARA regulated adaptor molecule 1)

Genes annotated directly: involved in, IEA (4):
TYROBP, TLN1, FCER1G, FERMT1

Genes annotated directly: involved in, IBA (4):
ITGA7, ITGA8, ITGAD, ITGBL1

Shown not to apply (2):
- DAB2 (DAB adaptor protein 2): involved in, IMP PMID:19581412
- FBLN1 (fibulin 1): involved in, IDA PMID:11792823

Complexes and other annotated entities (20):
- Integrin alpha3-beta3 complex: involved in, NAS PMID:19693543
- Integrin alphaE-beta7 complex: involved in, NAS PMID:38781659
- Integrin alpha9-beta1 complex: involved in, NAS PMID:19693543
- Integrin alpha10-beta1 complex: involved in, NAS PMID:19693543
- Integrin alpha5-beta1 complex: involved in, NAS PMID:22451694
- Integrin alpha6-beta1 complex: involved in, NAS PMID:9679049
- Integrin alphav-beta1 complex: involved in, NAS PMID:19693543
- Integrin alphaM-beta2 complex: involved in, NAS PMID:18083624
- Integrin alphaIIb-beta3 complex: involved in, NAS PMID:19693543
- Integrin alphaX-beta2 complex: involved in, NAS PMID:19693543
- Integrin alphav-beta5 complex: involved in, NAS PMID:19693543
- Integrin alphaL-beta2 complex: involved in, NAS PMID:19693543
- Integrin alphav-beta6 complex: involved in, NAS PMID:19693543
- Integrin alphav-beta8 complex: involved in, IDA PMID:11970960
- Integrin alphav-beta3 complex: involved in, NAS PMID:19693543
- Integrin alpha4-beta1 complex: involved in, NAS PMID:30819933
- Integrin alpha11-beta1 complex: involved in, NAS PMID:19693543
- Integrin alpha1-beta1 complex: involved in, NAS PMID:22451694
- Integrin alpha4-beta7 complex: involved in, NAS PMID:22232704
- Integrin alpha2-beta1 complex: involved in, NAS PMID:19693543
